Organism: Homo sapiens
Source: ChEA3 tissue library, all tissues
Content: genes co-expressed with the factor in samples of this tissue

Co-expressed genes (300):
ZNF703, ZNF503, HOXD13, IRS4, MNX1, HOXA5, IRF2BP1, CDKN2A, BRD2, HMX1, MEPCE, CDT1, KLHL15, H1-10, RP6-24A23.6, MAZ, SF3A2, BCOR, HOXA11, CSNK1E, ZNF777, H2AX, ZNF282, UBE2M, TBX1,
FBRSL1, TOB2, HOXC4, ZNF768, HES4, FBXL19, HOXD11, GEMIN4, AC009299.5, RAC3, UBE2S, PPP1R10, SETD1A, CHERP, NKX2-5, FOXD1, KHSRP, NRARP, LINC02693, AMOT, FOXF2, HASPIN, HOXC13, SAMD11, TICRR,
RNF40, UTS2R, ZNF598, ADAMTS1, MTA1, URB2, TRIM11, SRCAP, CDC42EP1, GAL, DLX2, ALYREF, CBX4, HOXD9, HOXB6, HOXC11, NT5DC2, HOXA6, ZMYND19, SENP3, HNRNPL, HOXD10, HEY1, CDC25A, ARC,
ENTREP3, HNRNPUL1, HOXA13, ZNF628, SPEN, SESN2, GJD3, ISL2, FAM53C, ADRA2C, HOXB9, PTBP1, HCFC1, HOXA4, TCOF1, HOXA9, FBRS, TAOK2, CDK16, HOXA10, SCAF1, HOXA3, TAF5L, ZNF580, DVL1,
ATP6V0C, AC009336.19, TMEM250, NKX2-4, TWNK, ANKRD30BL, MBD3, DUS1L, JAG2, SCARF2, ICMT, ZNF865, PRRC2A, EEF2, TLE3, SPINDOC, PRPF8, TLX3, HOXB3, POM121, POLR2A, RPS2P5, TMUB1, TFAP2A, KDM5C,
PIM3, PRMT2IP, MYBBP1A, CHCHD10, ALKAL1, PRR12, STRN4, ATF4, SF3A1, AC009065.1, YBX3, RP11-603B24.2, AL589743.1, SMAD6, NUP153, RAVER1, FZD9, LRP3, NOC2LP2, ERF, RBM42, SFPQ, CNOT3, RHOB, ATXN2L,
U2AF2, SLC25A10, SF3B3, RRP1B, RP5-862P8.2, MCM2, AKT1S1, LMNB2, ZNF629, ZNF205, GTF3C1, SLFN11, ATAD3A, TBX18, NR2F6, WIZ, SOX18, DDX11, SSRP1, MDC1, SKI, KLHL21, PHF13, GAS1, PIP5K1A,
PRR14, CTB-50L17.10, RBM15B, HOXB8, C1QBP, PRCC, E2F1, MARK4, TBC1D10B, MSX2, UBE3C, CARM1, POM121C, STUB1, LRRC45, BARX1, SCML1, ILF3, PARP1, INO80E, SAMD4B, UBQLN4, RNF126, YBX1, SMC1A,
NKD2, COMTD1, CCNF, NOP14, UBALD1, RAI1, CAPN15, FOXK2, RPS2, ADAT3, ZNF507, EIF4G1, ZNF358, LRFN1, REXO1, GTF3C4, F8A2, SLC25A5P7, EIF5A, NAA10, SLC2A4RG, IRAK1, FXR2, KIF7, ZNF687,
JUN, ZNF787, SHISA8, NPAS1, NR2F2, NSD1, POLRMT, STK11, FNDC10, MKI67, PKN3, DHX37, GATA6, BTBD2, KLF16, SLC1A5, DDX54, PKMYT1, FKBP4, ESPL1, DIDO1, FAM50A, CCDC86, CLUH, HUWE1,
TMEM201, BCORL1, CBX2, MRPL4, PPRC1, AEN, SHB, URB1, CENPB, LRRC59, PPP5C, PPP1R14B, HOXD4, UPF1, PES1, SACK1G, CTDNEP1, HNRNPAB, SCRIB, MRPL12, SIX1, HNRNPU, FAM89A, MXD4, GSK3A,
MICALL1, B4GALT2, GIPC1, SRM, INCENP, CTU1, TMEM259, RBM15, TRRAP, RANGAP1, LRFN4, TOMM40, C11orf96, ZNF689, ZNF746, EPOP, SP1, NME2, GFER, ZBTB12, TWIST1, MEX3D, AGAP3, ADCK2, SCAF4

Transcription factor: FOXC1 (forkhead box C1)
